Pathway: guanosine nucleotides de novo biosynthesis
Species: Homo sapiens
Database: HumanCyc, ConsensusPathDB

Genes (16):
IMPDH1 RRM1 IMPDH2 NME7 NME1 NME2P1 RRM2B RRM2 NME6 NME5 GUK1 NME2 NME4 NME3 NME1-NME2 GMPS
